GO term: perinuclear endoplasmic reticulum membrane
Species: Candida dubliniensis CD36
Database: Gene Ontology annotations
Description: The membrane of the perinuclear endoplasmic reticulum, which is the portion of endoplasmic reticulum, the intracellular network of tubules and cisternae, that occurs near the nucleus.
Identifier: GO:1990578
Synonyms: perinuclear ER membrane
Parent terms: is a organelle membrane; part of endoplasmic reticulum membrane; part of perinuclear endoplasmic reticulum
Aspect: cellular component
Evidence codes: IEA electronic annotation

Genes annotated directly (2):
- CD36_60900 (uncharacterized protein): located in, IEA
- CWH43 (Cwh43p): located in, IEA
